GO term: proton-transporting ATP synthase activity, rotational mechanism
Species: Schizosaccharomyces pombe
Database: Gene Ontology annotations
Description: Enables the synthesis of ATP from ADP and phosphate by the transfer of protons from one side of a membrane to the other by a rotational mechanism driven by a gradient according to the reaction: ADP + phosphate + 5 H+(out) => ATP + H2O + 4 H+(in).
Identifier: GO:0046933
Synonyms: hydrogen ion transporting ATP synthase activity, rotational mechanism
Parent terms: is a proton channel activity; is a ligase activity
Aspect: molecular function
Evidence codes: EXP inferred from experiment; IBA biological aspect of ancestor; IEA electronic annotation; IGI genetic interaction; ISO sequence orthology; ISS sequence or structural similarity

Genes annotated directly (6):
- atp1 (F1F0 ATP synthase subunit alpha): enables, EXP PMID:15282184; IEA
- atp19 (F0-ATPase subunit K): contributes to, ISO
- atp2 (F1F0 ATP synthase subunit beta): contributes to, IGI with SGD:S000003882 PMID:6228552; IBA | enables, EXP PMID:15282184; IEA
- atp20 (F0-ATPase subunit G): contributes to, ISS
- atp9 (ATP synthase F0 subunit 9): contributes to, ISO
- tim11 (F0-ATPase subunit E): contributes to, ISO

Genes annotated directly: contributes to, IBA (7):
- atp18 (F0-ATPase subunit J)
- atp4 (F0-ATPase subunit atp4)
- atp7 (F0-ATPase subunit D)
- atp6 (ATP synthase F0 subunit 6)
- atp8 (ATP synthase F0 subunit 8)
- atp17 (F0-ATPase subunit F)
- atp14 (F1-ATPase subunit H)

Genes annotated directly: contributes to, IBA | enables, IEA (4):
- atp5 (F0-ATPase delta subunit atp5)
- atp16 (F1-ATPase delta subunit atp16)
- atp15 (F0-ATPase epsilon subunit Atp15)
- atp3 (F1-ATPase gamma subunit atp3)
